GO term: neuron cellular homeostasis
Species: Mus musculus
Database: Gene Ontology annotations
Description: The cellular homeostatic process that preserves a neuron in a stable, differentiated functional and structural state.
Identifier: GO:0070050
Synonyms: neuron maintenance
Parent terms: is a cellular homeostasis
Child terms with annotated genes: synaptic vesicle lumen acidification (20); regulation of presynaptic cytosolic calcium ion concentration (29)
Aspect: biological process
Evidence codes: IDA direct assay; IEA electronic annotation; IGI genetic interaction; IMP mutant phenotype; ISO sequence orthology; ISS sequence or structural similarity

Genes annotated directly (13):
- Tsc22d4 (Tsc22 domain family, member 4): involved in, IMP PMID:20878296
- Map1a (microtubule-associated protein 1 A): involved in, IMP (occurs in Purkinje cell; occurs in Purkinje cell layer of cerebellar cortex) PMID:25788676
- Slc8a2 (solute carrier family 8 (sodium/calcium exchanger), member 2): involved in, IMP (occurs in CA1 field of hippocampus; part of response to ischemia; occurs in hippocampal neuron) PMID:17884163
- Aim2 (absent in melanoma 2): involved in, IDA PMID:32350463
- Psen2 (presenilin 2): involved in, IGI with Psen1 PMID:25429133
- Prkn (parkin RBR E3 ubiquitin protein ligase): involved in, ISS
- Cx3cl1 (C-X3-C motif chemokine ligand 1): involved in, ISO
- Tmem175 (transmembrane protein 175): involved in, IMP PMID:33505021
- Nell2 (NEL-like 2): involved in, ISS; ISO
- Mink1 (misshapen-like kinase 1 (zebrafish)): involved in, ISO
- Tyro3 (TYRO3 protein tyrosine kinase 3): involved in, IMP PMID:21084607
- Ifnb1 (interferon beta 1, fibroblast): involved in, IMP PMID:26451483
- Clcn3 (chloride channel, voltage-sensitive 3): acts upstream of or within, IMP (occurs in pyramidal neuron; occurs in hippocampus) PMID:11182090

Genes annotated directly: involved in, IEA; ISO (7):
Chmp2b, Chrna1, Dctn1, Fggy, Haao, Prkaa1, Taok1

Further genes annotated to more specific terms (48):
Atp6v1f, Kcnh1, Atp6v0a4, Cacnb4, Atp6v1e1, Npy, Atp6v1h, Slc17a7, Atp6v1a, Npy1r, Erc2, Erc1, P2rx1, P2ry4, Atp6v1g3, Osbpl2, Calb2, Cacna1b, Atp6v1b1, Ncs1, Atp6v0e2, Cdk5, Atp6v1b2, Atp6v1d, Atp6v0d1,
Rimbp2, Atp6ap2, P2ry2, Atp6v0c, Cacna1a, Atp6v0a1, Atp6v1g2, Atp2b3, Cacnb2, Cacna1d, Tspoap1, Atp6ap1, Calb1, Atp6v1c1, Sv2b, Adora1, P2rx2, Atp6v1g1, Marcksl1, Cacna1e, P2ry1, Cnr1, Htr1b
